Disease: Precursor T-Cell Lymphoblastic Leukemia-Lymphoma
Species: Homo sapiens
Database: Comparative Toxicogenomics Database
Identifier: MESH:D054218

Marker or mechanism genes (26):
- TYK2 (tyrosine kinase 2): PMID 23471820
- FBXW7 (F-box and WD repeat domain containing 7): PMID 19246562, 24394663
- BCL11B (BCL11 transcription factor B): PMID 20972433
- TLX1 (T cell leukemia homeobox 1): PMID 20972433
- MYCN (MYCN proto-oncogene, bHLH transcription factor): PMID 28671688
- IL7R (interleukin 7 receptor): PMID 21892159
- SPI1 (Spi-1 proto-oncogene): PMID 28671687
- STAT1 (signal transducer and activator of transcription 1): PMID 23471820
- CNOT3 (CCR4-NOT transcription complex subunit 3): PMID 23263491
- RPL10 (ribosomal protein L10): PMID 23263491
- ZFP36L2 (ZFP36 like 2 zinc finger CCCH-type): PMID 28671688
- CTCF (CCCTC-binding factor): PMID 28671688
- LMO2 (LIM domain only 2): PMID 19246562, 24394663
- TAL1 (TAL bHLH transcription factor 1, erythroid differentiation factor): PMID 19246562, 24394663
- MTOR (mechanistic target of rapamycin kinase): PMID 19246562
- RPL5 (ribosomal protein L5): PMID 23263491
- PTPN2 (protein tyrosine phosphatase non-receptor type 2): PMID 20473312
- MYB (MYB proto-oncogene, transcription factor): PMID 17435759, 28671688
- STAT5B (signal transducer and activator of transcription 5B): PMID 29200404
- CCND3 (cyclin D3): PMID 28671688
- NOTCH1 (notch receptor 1): PMID 19246562, 19318552, 21498710, 24394663, 28671688
- LMO1 (LIM domain only 1): PMID 19246562
- ABCG2 (ATP binding cassette subfamily G member 2 (JR blood group)): PMID 20019844
- PHF6 (PHD finger protein 6): PMID 20228800
- SMARCA4 (SWI/SNF related BAF chromatin remodeling complex subunit ATPase 4): PMID 28671688
- BCL2 (BCL2 apoptosis regulator): PMID 23471820
